# GO0033261 regulation of s phase

Organism: Mus musculus
Source: miEAA, miRWalk GO mature

microRNAs (3):
mmu-miR-124-3p mmu-miR-17-5p mmu-miR-195a-5p
